Acute encephalopathy with biphasic seizures and late reduced diffusion
Homo sapiens, Orphanet rare diseases and associated genes

A rare childhood-onset epilepsy syndrome associated with infection and characterized by a biphasic clinical course. The initial symptom is a prolonged febrile seizure on day 1 (the first phase). Afterwards, patients have variable levels of consciousness from normal to coma. Irrespective of the consciousness levels, magnetic resonance imaging (MRI) during the first 2 days shows no abnormality. During the second phase (usually days 4 - 6), patients show a cluster of seizures and deterioration of consciousness. Diffusion-weighted images (DWI) on MRI reveal the brain lesions with reduced diffusion predominantly in the subcortical white matter. After the second acute phase, consciousness levels improve with the emerging focal neurological signs. Neurological outcomes of AESD vary from normal to mild or severe sequelae including cerebral atrophy, mental retardation, paralysis and epilepsy.

Identifier: ORPHA:363549
Parent terms: is a Acute encephalopathy with inflammation-mediated status epilepticus

Associated genes (1):
- ADORA2A (adenosine A2a receptor): major susceptibility factor, PMID:23535492
